GO term: oxidoreductase activity, acting on the CH-NH group of donors, NAD or NADP as acceptor
Species: Escherichia coli K-12
Database: Gene Ontology annotations
Description: Catalysis of an oxidation-reduction (redox) reaction in which a CH-NH group acts as a hydrogen or electron donor and reduces NAD or NADP.
Identifier: GO:0016646
Parent terms: is a oxidoreductase activity, acting on the CH-NH group of donors
Child terms with annotated genes: dihydrofolate reductase activity (2); 6,7-dihydropteridine reductase activity (1); methylenetetrahydrofolate dehydrogenase (NADP+) activity (1); methylenetetrahydrofolate reductase [NAD(P)H] activity (1); pyrroline-5-carboxylate reductase activity (1); FMN reductase [NAD(P)H] activity (2); preQ1 synthase activity (1); riboflavin reductase [NAD(P)H] activity (3); dihydromonapterin reductase activity (1)
Aspect: molecular function
Evidence codes: IEA electronic annotation

Genes annotated directly (2):
- rutF (FMN reductase RutF): enables, IEA
- yddH (flavin reductase-like protein YddH): enables, IEA

Further genes annotated to more specific terms (10):
- folD (bifunctional methylenetetrahydrofolate dehydrogenase/methenyltetrahydrofolate cyclohydrolase)
- ssuE (NADPH-dependent FMN reductase)
- fre (NAD(P)H-flavin reductase)
- folM (dihydromonapterin reductase)
- folA (dihydrofolate reductase)
- proC (pyrroline-5-carboxylate reductase)
- nfsB (NAD(P)H-dependent nitroreductase NfsB)
- cysJ (sulfite reductase, flavoprotein subunit)
- metF (5,10-methylenetetrahydrofolate reductase)
- queF (7-cyano-7-deazaguanine reductase)
